Compounds and their targets, Probes & Drugs
Organism: Homo sapiens

SC-52073: LTB4R (biochemical pActivity 10.0)
PD178045: LTB4R (biochemical pActivity 4.57); LTB4R2 (biochemical pActivity 4.57)
LTF4: LTB4R (biochemical pActivity 5.24); LTB4R2 (biochemical pActivity 5.22)
LTD4: LTB4R (biochemical pActivity 5.4); DPEP1 (biochemical pActivity 9.31); LTB4R2 (biochemical pActivity 8.46)
LTC4: LTB4R (biochemical pActivity 5.72); DPEP1 (biochemical pActivity 8.45); LTB4R2 (biochemical pActivity 6.76)
lipoxin-A4: LTB4R (biochemical pActivity 5.84); LTB4R2 (biochemical pActivity 5.85)
HETE-5(S): LTB4R (biochemical pActivity 6.0); LTB4R2 (biochemical pActivity 5.76)
ETE-5-Oxo: LTB4R (biochemical pActivity 6.0); LTB4R2 (biochemical pActivity 6.0)
LY 213024: LTB4R (biochemical pActivity 6.68)
SC 41930: LTB4R (biochemical pActivity 7.03; cellular pActivity 6.52); LTB4R2 (biochemical pActivity 7.03; cellular pActivity 6.52)
RP-66153: LTB4R (biochemical pActivity 7.22)
PD129665: LTB4R (biochemical pActivity 7.36); LTB4R2 (biochemical pActivity 7.36)
PD127802: LTB4R (biochemical pActivity 7.4)
DTPA Conjugate: LTB4R (biochemical pActivity 7.4)
PD129664: LTB4R (biochemical pActivity 7.5); LTB4R2 (biochemical pActivity 7.5)
E-6080: LTB4R (biochemical pActivity 7.52); ALOX5 (biochemical pActivity 6.64; cellular pActivity 6.68)
U-75302: LTB4R (biochemical pActivity 7.6); LTB4R2 (biochemical pActivity 6.09)
RP-69698: LTB4R (biochemical pActivity 7.7)
PD127803: LTB4R (biochemical pActivity 7.91; cellular pActivity 6.8)
RP-69698: LTB4R (biochemical pActivity 8.0); LTB4R2 (biochemical pActivity 8.0)
SC-53229: LTB4R (biochemical pActivity 8.07)
(LTB4-(Csa)4)2-Glu-H Conjugate: LTB4R (biochemical pActivity 8.1)
DW-1141: LTB4R (biochemical pActivity 8.15)
SB-201993: LTB4R (biochemical pActivity 8.15)
LY210073: LTB4R (biochemical pActivity 8.21)
LY-306669: LTB4R (biochemical pActivity 8.21); LTB4R2 (biochemical pActivity 8.21)
CP-105696: LTB4R (biochemical pActivity 8.25); LTB4R2 (biochemical pActivity 8.25)
SC-50676: LTB4R (biochemical pActivity 8.28)
SB-201146: LTB4R (biochemical pActivity 8.33)
SC 50605: LTB4R (biochemical pActivity 8.35); LTB4R2 (biochemical pActivity 7.52)
LY-280748: LTB4R (biochemical pActivity 8.36); LTB4R2 (biochemical pActivity 8.36)
SC-51146: LTB4R (biochemical pActivity 8.39)
LY-282210: LTB4R (biochemical pActivity 8.4); LTB4R2 (biochemical pActivity 7.86)
MOXILUBANT: LTB4R (biochemical pActivity 8.4); LTB4R2 (biochemical pActivity 9.0)
LTB5: LTB4R (biochemical pActivity 8.43); LTB4R2 (biochemical pActivity 8.03)
RG-14893: LTB4R (biochemical pActivity 8.7; cellular pActivity 8.33); LTB4R2 (biochemical pActivity 9.07)
SC-53228: LTB4R (biochemical pActivity 8.89); LTB4R2 (biochemical pActivity 8.89)
PD129666: LTB4R (biochemical pActivity 9.0); LTB4R2 (biochemical pActivity 9.0)
Ro-25-4094: LTB4R (biochemical pActivity 9.0); LTB4R2 (biochemical pActivity 9.0)
SC-50073: LTB4R (biochemical pActivity 9.07)
